# NONHSAG042445

Organism: Homo sapiens
Source: miEAA, NPInter mature

microRNAs (4):
hsa-miR-190b-5p, hsa-miR-212-5p, hsa-miR-296-3p, hsa-miR-324-3p
